Relations of Homo sapiens PTGDR2 in MSigDB transcription factor motif sets, through Pathway Commons

PTGDR2 has its expression controlled by ETS2; GATA1; GATA6; MECOM; SPI1.